# PLK1 signaling events

Organism: Rattus norvegicus
Source: NCI-Nature Pathway Interaction Database, Enrichment Map gene sets
Note: members projected from human orthologs

Genes (45):
- Aurka (aurora kinase A)
- Bora (bora, aurora kinase A activator)
- Btrc (beta-transducin repeat containing E3 ubiquitin protein ligase)
- Bub1 (BUB1 mitotic checkpoint serine/threonine kinase)
- Bub1b (BUB1 mitotic checkpoint serine/threonine kinase B)
- Ccnb1 (cyclin B1)
- Cdc14b (cell division cycle 14B)
- Cdc20 (cell division cycle 20)
- Cdc25b (cell division cycle 25B)
- Cdc25c (cell division cycle 25C)
- Cdk1 (cyclin-dependent kinase 1)
- Cenpe (centromere protein E)
- Cenpu (centromere protein U)
- Clspn (claspin)
- Ect2 (epithelial cell transforming 2)
- Ercc6l (ERCC excision repair 6 like, spindle assembly checkpoint helicase)
- Fbxo5 (F-box protein 5)
- Fbxw11 (F-box and WD repeat domain containing 11)
- Fzr1 (fizzy and cell division cycle 20 related 1)
- Golga2 (golgin A2)
- Gorasp1 (golgi reassembly stacking protein 1)
- Incenp (inner centromere protein)
- Kif20a (kinesin family member 20A)
- Kif2a (kinesin family member 2A)
- Kiz (kizuna centrosomal protein)
- Ndc80 (NDC80 kinetochore complex component)
- Ninl (ninein-like)
- Nudc (nuclear distribution C, dynein complex regulator)
- Pak1 (p21 (RAC1) activated kinase 1)
- Plk1 (polo-like kinase 1)
- Ppp1cb (protein phosphatase 1 catalytic subunit beta)
- Ppp1r12a (protein phosphatase 1, regulatory subunit 12A)
- Ppp2ca (protein phosphatase 2 catalytic subunit alpha)
- Ppp2r1a (protein phosphatase 2 scaffold subunit A alpha)
- Prc1 (protein regulator of cytokinesis 1)
- Rab1a (RAB1A, member RAS oncogene family)
- Rhoa (ras homolog family member A)
- Rock2 (Rho-associated coiled-coil containing protein kinase 2)
- Sgo1 (shugoshin 1)
- Spc24 (SPC24 component of NDC80 kinetochore complex)
- Stag2 (STAG2 cohesin complex component)
- Tpt1 (tumor protein, translationally-controlled 1)
- Tpx2 (TPX2, microtubule nucleation factor)
- Tubg1 (tubulin, gamma 1)
- Wee1 (WEE1 G2 checkpoint kinase)
